Organism: Mus musculus
Source: Enrichr library Allen Brain Atlas
Set type: genes expressed above or below the brain average in a brain structure
Resource: http://www.brain-map.org/

Up-regulated or higher (301):
A2ml1, Acta1, Acvr1b, Adam17, Adcy8, Adgrg2, Adpgk, Ager, Akirin1, Aldh1b1, Alg6, Ambra1, Anapc7, Angpt1, Ankrd42, Apbb1, Arap3, Arfgap3, Arfip2, Arhgap19, Arhgap26, Arid4b, Arv1, Ascc1, Asrgl1,
Astl, Atg12, Atp13a1, Atp6v1e2, Atxn1, Aurkb, Aven, Baiap2l2, Barx2, Baz2a, Bcl10, Birc2, Birc6, Bmal2, Bnip1, Bnip3l, Bpifb3, Bysl, C12ORF57, C17ORF59, C20ORF195, C4ORF33, C6ORF141, Cand2, Casp4,
Casp7, Ccdc148, Ccdc70, Ccdc86, Ccnb3, Cd44, Cd68, Cdc14a, Cdh20, Cdk19, Cdkn2b, Cdt1, Cdyl, Cenph, Cfap52, Chek1, Cldn9, Clk1, Crk, Crls1, Cryzl1, Cux2, Cyb561d1, Ahrr, Cytl1,
Dab2ip, Dbt, Ddx25, Ddx42, Ddx54, Dnajc21, Dnase2b, Dnttip2, Dpy30, Dr1, Drc4, Dusp26, Dym, Ebf1, Eci2, Eda2r, Edn3, Eeig1, Efhd2, Eif2ak4, Emilin3, Eml4, Eny2, Esrp1, Fadd,
Fam110d, Fam174a, Fam3c, Fam53c, Fbf1, Fbrs, Fbxo41, Fdft1, Ferd3l, Fgr, Flywch2, Fyb2, Gabpb2, Gbe1, Gdf7, Gimap8, Glis1, Gnaq, Gnl3, Gosr1, Gpam, Gpd2, Gpkow, Gpr61, Gpx5,
Grm2, Grm3, Grpr, Gtf2h4, Gtpbp1, H13, Haus2, Herc2, Hic1, Hif1a, Hmgcr, Hoxa3, Hps3, Hs6st3, Hsd17b6, Hus1b, Ihh, Il1rapl2, Insm2, Irgq, Jsrp1, KIAA1462, Kpna3, L3mbtl3, Lhfpl1,
Lhx2, Lima1, Llgl2, Lrit2, Lrwd1, Lyar, Maco1, Man2b1, Mapk14, Marchf4, Marveld2, Mcm7, Mdfic, Men1, Mib2, Mindy4, Mnx1, MORC2, Mybbp1a, Nap1l3, Ncoa2, Nectin3, Nfatc4, Nfix, Nfyb,
Nmur2, Nudt14, Otol1, P2ry6, Patz1, Pcdhb16, Pcf11, Pcgf1, Pcnp, Pex11a, Phf1, Phyh, Pik3r5, Plaat5, Plaur, Plg, Podnl1, Polq, Rpa2, Polr1h, Polr3h, Ppan, Ppef1, Ppid, Ppp1r10,
Ppwd1, Pqbp1, Prpf38a, Prpf39, Psmg3, Ptcra, Ptp4a2, Ptpn6, Ptrh1, Ptrh2, Ptx3, Qpct, Rab20, Ralgapa1, Rbfa, Rbks, Rbm14, Rbm15b, Rbm39, Retsat, Rgs3, Rhbdf1, Rhbdl3, Rprd2, Rps27a,
Rundc3b, Rxfp1, Ryk, S100a9, Sap18, Sarnp, Sars2, Satb1, Scn11a, Sec22a, Septin1, Sfmbt1, Sfxn3, Sh3gl3, Siglece, Siglecg, Six1, Slc10a3, Slc14a2, Slc17a5, Slc18a1, Rfc1, Slc30a7, Slc35a4, Slc49a4,
Snx5, Sp4, Spata24, Spef1, Spink5, Spry1, Srms, Srp14, Ssr4, Strc, Stub1, Syn1, Taf9, Tbc1d19, Tent2, Terf2ip, Tfpt, Tgfb3, Timm8b, Tmem11, Tmem117, Tmem9, Trpc5, Trps1, Trpv6,
Ttc21b, Tut1, Txndc15, Ube2q1, Ubiad1, Ucma, Usp10, Usp36, Uts2r, Washc3, Wdr33, Wnt9a, Yju2, Yme1l1, Yy1, Zbtb34, Zc3h14, Zfp366, Zfp524, Zfp652, Zfp655, Zfyve27, Zmat2, ZNF274, ZNF43,
ZNF648

Down-regulated or lower (300):
Lonp2 Tcf7l1 Inpp5a Slc9a8 Zscan10 Nbas Atp2c1 Birc3 Epo Otop3 Pknox1 Gtf2i Pex3 Styxl1 Slc39a12 Bambi Pi4k2b Rnf216 Serpinf1 Ebp Ddx3y Amtn Slc26a5 Chrna3 Plce1
Nfib Uqcrc2 TAS2R60 Prkaa1 Trnt1 C14ORF39 Ift52 Cacna1c Plin3 Masp2 Impg2 Rhbdd2 Phex Rarres2 Prc1 Slc35e1 Mthfs Rab3il1 C8ORF58 Fpgs Ift122 Trib3 Or8i2 Ddx3x Fgf3
Loxl4 Lpo A3galt2 Padi2 Slc6a4 OR7C2 Sycp2 Il6st Ptbp2 Dynlt2b Adam28 FAM127A Pstpip1 Adgrb3 Ppp4r1 Senp1 Nek3 Pik3r4 Tfap4 Rassf9 Srd5a2 Onecut1 Nemp2 Pkia Pwp1
Cpsf1 Slc1a7 Ovca2 Riok2 Tnfsf14 Calr3 Cndp1 C6ORF163 Tex11 Capn9 Fam124b Cst8 Pole3 Lgals3 Vcl Stoml2 Ints9 Nans Mapk6 Nup133 Ddc Rfx6 Mob3b Parvg Kyat1
Mmp7 Krt4 Zswim5 Chst2 Rgs9bp Ugt2a3 Cited2 Zfhx3 Ap2a1 Otor Depdc1b Rab13 Slc16a8 Morn3 Tmem185b Nt5dc2 Amdhd2 Gpha2 Pla1a Dynlt5 Nlrp9b Ufc1 Lrrc20 Pdgfrl Guca1a
Pkd2l2 Fxyd4 Rbbp6 Samhd1 Nanp Pabpc4 C1galt1 Zfp560 Cd5l Tomm20 Rbl2 Gpx7 Or10s1 Reep4 C15ORF26 Pate2 Gp2 OR1L6 Slc11a1 Fbxo28 Cbx2 Cldn10 Sfr1 Marchf3 Cela1
Golgb1 Efhd1 Slc28a2 Myh13 Slc15a5 Il27ra Adgre5 Acadsb Pdik1l LOC100129924 Pdk4 Rtl3 Wdr25 Ctrl Fibp Acmsd Ahsg Pnp Lhfpl3 GZMH Sfswap Tas2r142-ps5 C16ORF78 Aldh1l1 Ripor3
Hes3 Krcc1 Batf3 Zfp263 Syngr4 Mefv Tmf1 Adam11 Tafa4 Trpm3 Upk3a Pkn2 Gp1ba KIAA1217 Asb1 Napepld Cd247 Ston2 Tspan7 Or11h6 ZNF208 Lrriq4 Fgf20 Slc25a34 Slc25a24
Ttpa Avil Poc1b Mpnd Trp53rkb Igf2bp1 C16ORF52 Fastkd3 Ckap2l Tktl1 Dlec1 Dock8 Cma1 Sfxn2 Fkbp9 Krt34 Prpsap2 Cryba2 Mmel1 Ostc Rai1 Sema7a Glb1l Fscn3 Gstcd
Wdpcp Slc34a1 Zpbp Helq Il36b Polr2b Boll Ppargc1a Dnhd1 Trim9 Itgal Nup93 Snx20 Dgka Cep63 Tchp Trim31 ZNF205 Telo2 Wdr55 Cyp2e1 Itga9 Slc5a8 Cib3 Usp42
Synpo Ebf3 Gls Dync1h1 Ttr Tkt Slc24a4 Palb2 Cdk5r1 Sardh Ctns Ier3ip1 Greb1 Apool Gsdma Eppin Ttc16 Ly6g6d Nr3c1 Chaf1a Rhoc Ampd3 Brix1 Immt Cd82
Ctss Trim50 Slc30a10 Immp2l Itga5 Znrf4 Nup58 Atad5 Gpat3 Ano1 Flt1 C1ORF234 Frrs1 Nckap5 Or10a2 Pank2 Cyp51 Ap4m1 Peli3 Nfatc1 Neu2 Ift70b Pbk Pex6 Eif6

Set: layer 2 of PRh-Ect
